Organism: Danio rerio
Source: Gene Ontology annotations
Aspect: biological process
Evidence codes: IEA electronic annotation

Genes annotated directly (1):
- slc37a3 (solute carrier family 37 member 3): involved in, IEA

GO term: xenobiotic transmembrane transport
The process in which a xenobiotic, a compound foreign to the organism exposed to it, is transported across a membrane. It may be synthesized by another organism (like ampicilin) or it can be a synthetic chemical.
Identifier: GO:0006855
Synonyms: drug membrane transport
Parent terms: is a xenobiotic transport; is a transmembrane transport
